Organism: Sus scrofa
Source: Gene Ontology annotations
Aspect: biological process
Evidence codes: IEA electronic annotation

Genes annotated directly (2):
- MTHFD2 (methylenetetrahydrofolate dehydrogenase (NADP+ dependent) 2, methenyltetrahydrofolate cyclohydrolase): involved in, IEA
- MTHFD1L (methylenetetrahydrofolate dehydrogenase (NADP+ dependent) 1 like): involved in, IEA

Further genes annotated to more specific terms (16):
- MTR (5-methyltetrahydrofolate-homocysteine methyltransferase)
- ALDH1L1 (aldehyde dehydrogenase 1 family member L1)
- DHFR (dihydrofolate reductase)
- MTHFS (methenyltetrahydrofolate synthetase)
- GGH (gamma-glutamyl hydrolase)
- SLC46A1 (solute carrier family 46 member 1)
- SHMT2 (serine hydroxymethyltransferase 2)
- TYMS (thymidylate synthetase)
- MTHFR (methylenetetrahydrofolate reductase)
- GCH1 (GTP cyclohydrolase 1)
- SHMT1 (serine hydroxymethyltransferase 1)
- FPGS (folylpolyglutamate synthase)
- MTRR (5-methyltetrahydrofolate-homocysteine methyltransferase reductase)
- ALDH1L2 (aldehyde dehydrogenase 1 family member L2)
- MTHFD2L (methylenetetrahydrofolate dehydrogenase (NADP+ dependent) 2 like)
- MTHFD1 (methylenetetrahydrofolate dehydrogenase, cyclohydrolase and formyltetrahydrofolate synthetase 1)

GO term: folic acid-containing compound metabolic process
The chemical reactions and pathways involving a folic acid-containing compound, i.e. any of a group of heterocyclic compounds based on the pteroic acid skeleton conjugated with one or more L-glutamic acid or L-glutamate units.
Identifier: GO:0006760
Synonyms: folate and derivative metabolic process; folate and derivative metabolism; folate-containing compound metabolic process; folate-containing compound metabolism; folic acid and derivative metabolic process; folic acid and derivative metabolism
Parent terms: is a modified amino acid metabolic process; is a pteridine-containing compound metabolic process
Child terms with annotated genes: folic acid-containing compound biosynthetic process (14); folic acid-containing compound catabolic process (3); dihydrofolate metabolic process (1); tetrahydrofolate metabolic process (15); folic acid metabolic process (5); tetrahydrofolylpolyglutamate metabolic process (2)
